# DNDI1417085

Organism: Homo sapiens
Source: DGIdb

Targets (5):
- RAB9A (RAB9A, member RAS oncogene family): DTC
- TARDBP (TAR DNA binding protein): DTC
- ATAD5 (ATPase family AAA domain containing 5): DTC
- NPC1 (NPC intracellular cholesterol transporter 1): DTC
- TP53 (tumor protein p53): DTC
